E2F6
Homo sapiens, miEAA, NPInter mature

microRNAs (17):
- hsa-miR-759
- hsa-miR-765
- hsa-miR-185-3p
- hsa-miR-1265
- hsa-miR-30c-1-3p
- hsa-miR-299-3p
- hsa-miR-1285-3p
- hsa-miR-331-3p
- hsa-miR-4458
- hsa-miR-4306
- hsa-miR-98-5p
- hsa-miR-761
- hsa-miR-4644
- hsa-miR-377-3p
- hsa-miR-423-3p
- hsa-miR-4500
- hsa-miR-4298
